microRNA set: phosphatidylinositol-3-phosphate binding
Species: Homo sapiens
Database: miEAA, miRPathDB GO Molecular function mature

microRNAs (2):
- hsa-miR-103b
- hsa-miR-6732-5p
